Organism: Homo sapiens
Source: miEAA, miRTarBase mature

microRNAs (2):
hsa-miR-193b-3p hsa-miR-331-3p

microRNA set: NAGA
